heart rudiment formation
Danio rerio, ZFIN single-gene phenotypes, by affected structure or process

The developmental process pertaining to the initial formation of the heart rudiment.

Identifier: GO:0003315
Synonyms: heart cone formation
Parent terms: is a anatomical structure formation involved in morphogenesis; part of heart rudiment morphogenesis
Child terms with annotated genes: cardioblast cell midline fusion (4); cardioblast migration to the midline involved in heart rudiment formation (4)
Aspect: biological process

Genes whose perturbation gives this phenotype (1):
- s1pr2 (sphingosine-1-phosphate receptor 2): (decreased process quality) s1pr2<m93/m93> ZDB-PUB-150103-1

Further genes annotated to more specific terms (6):
- cemip2 (cell migration inducing hyaluronidase 2)
- meis2b (Meis homeobox 2b)
- pbx4 (pre-B-cell leukemia transcription factor 4)
- pdgfra (platelet-derived growth factor receptor, alpha polypeptide)
- snai1b (snail family zinc finger 1b)
- spns2 (SPNS lysolipid transporter 2, sphingosine-1-phosphate)
